NAD+ kinase activity
Homo sapiens, Gene Ontology annotations

Catalysis of the reaction: ATP + NAD+ = ADP + H+ + NADP+.

Identifier: GO:0003951
Synonyms: NAD kinase activity
Parent terms: is a kinase activity; is a phosphotransferase activity, alcohol group as acceptor
Aspect: molecular function
Evidence codes: IBA biological aspect of ancestor; IDA direct assay; IEA electronic annotation

Genes annotated directly (2):
- NADK2 (NAD kinase 2, mitochondrial): enables, IDA PMID:23212377; IEA; IBA
- NADK (NAD kinase): enables, IDA PMID:11594753; IEA; IBA
